Organism: Canis lupus familiaris
Source: Gene Ontology annotations
Aspect: molecular function
Evidence codes: IBA biological aspect of ancestor; IEA electronic annotation

Genes annotated directly: enables, IBA; IEA (6):
LOC484309, LOC484306, A0A8I3RS62, A0A8I3RS37, LOC611446, A0A8I3MLE4

GO term: inhibitory MHC class I receptor activity
Combining with a MHC class I protein complex to mediate signaling that inhibits activation of a lymphocyte.
Identifier: GO:0032396
Parent terms: is a MHC class I receptor activity
